Gene set: TG(24:0/22:2(13Z,16Z)/24:1(15Z))
Species: Homo sapiens
Database: Harmonizome dataset HMDB Metabolites of Enzymes
Link: http://www.hmdb.ca/metabolites/HMDB47493
Set type: metabolite
Association: protein-metabolite associations by manual literature curation
Measurement: association by literature curation

Genes (34):
APOA1, APOA4, APOA5, APOB, APOC3, APOE, CD36, CEL, CES1, CETP, CPT1A, CPT1B, CPT2, DGAT1, DGAT2, LIPA, LIPC, LIPE, LIPF, LIPG, LPL, MGLL, MOGAT1, MOGAT2, MOGAT3,
MTTP, P4HB, PLB1, PNLIP, PNLIPRP1, PNLIPRP2, PNPLA3, PNPLA4, SLC27A1
